Organism: Homo sapiens
Source: Harmonizome dataset BioGPS Human Cell Type and Tissue Gene Expression Profiles
Set type: cell type or tissue
Association: gene-cell type or tissue associations by differential expression of gene across cell types and tissues
Measurement: gene expression by microarray

High expression (871):
MPP3, PPP1R17, DPF3, GATAD2B, GRPR, KCNJ12, FGF14, EGR4, GNG13, CACNA1G, CYP26B1, TIMP4, FZD7, NEUROD1, TRIM32, RASGRF1, NPAP1, MED31, NAB2, CDR1, FAT2, C14orf132, DGKG, MTCL1, SLC1A6,
PVALB, EN2, TSHZ1, S1PR1, CBLN1, PPM1H, CCDC177, TMEM67, LRRC37A4P, MAP3K10, GFOD2, GAST, SALL2, FAM131B, MAP3K12, LRCH1, ATP2B2, SLC12A5, ZIC1, KCNJ9, ULBP1, GABRD, CA10, ZP2, ZFPM2,
DRP2, ZIC3, CA8, KPTN, ZNF579, OR8U3, NDRG4, PPFIA4, FEM1C, ABLIM3, ELMO2, ZBTB18, KCNC1, MAP6D1, GRM1, SSH2, TTC7B, NOVA1, TMEM183A, SRGAP3, NXPH3, RBSN, KLHL3, SEZ6, OR5L2,
ATP6V1G2, SPOCK2, SHANK3, MAPK9, PRRC2B, SLC27A4, GAS7, EOMES, SH3GL2, ITPR1, KCNK1, NREP, NDRG2, CDR2L, MIR9-1HG, SLC8A2, IRF2BP2, POLB, MICAL2, TYRO3, CLSTN3, BCL9, RNF144A, CLTA, EPHA6,
SCRT1, PSD2, GPRC5C, FBXO16, LSM14B, SPRY2, CAMKK2, FAM171B, ATP6V0A1, AMPH, CDIPT, ZCCHC12, MAP1LC3B, CCNI, NPTX1, DIRAS2, RNF41, PTCH1, XDH, DAB2IP, PGAP4, CRTC1, LRRC75B, CORO2B, PKD1,
SNX27, POGK, OR1N1, RARG, MAP3K9, KCNQ3, CDC42EP4, GPR158, SSH1, HPCAL1, CEP170B, YLPM1, FKBP4, ARFGEF3, CHRD, ARMH4, IQSEC3, SIPA1L3, DPP6, SNAP25, ZNF699, ALDOC, ZNF609, ADAM11, NMNAT2,
ELMO1, RUSC1, HOMER3, TIAM1, PIK3R3, KLC2, TERF2, TPI1, PTPRA, KIAA0513, SIK3, OR10W1, RNF112, BEND3, CIMAP1A, PIP5K1C, WFDC1, GDI1, MICU1, FBXW11, ENSA, MTSS2, SYTL5, TRMT9B, CALB1,
TOB2, TLE2, PIANP, BEGAIN, NACC2, EIF1B, QRICH1, KCNJ3, CDKN1B, WWOX, VPS72, CHD7, CDH15, SYN2, NFAM1, ENO2, GABBR1, B4GALT6, KCTD2, ERC1, FOXN3, FAM222B, PKD1P1, CTBP1, ETV1,
PDK2, CFL2, SIGLEC12, CALCOCO1, SEZ6L, MECP2, GRM4, UBAP1, RGMB, CRTAM, HHLA1, MCF2L, CSDC2, SPTBN2, GABRA6, DUSP10, TMEM151B, SYT2, LCAT, MAB21L1, ASIC2, CALN1, GPR15, EPHB1, TENM1,
KCND2, SLC28A2, SRGAP2, RASL11B, PDE11A, SLC41A3, SYNDIG1, CACNA1A, NEUROD2, SCN2B, TSPYL4, PPP2R5B, RIT2, GNAO1, LRRC3B, ZNF2, FABP7, GREB1L, KLHL26, ALS2CL, SNAP91, NRN1, PSME3IP1, SYT11, ARHGEF25,
RNF115, MYT1, GAD1, WDR82, CHMP4B, AMIGO3, KCNK12, CHGB, HOXC9, KCND3, KAZN, CIPC, PHLPP2, SEPTIN4, RIMS4, TNFSF18, C20orf96, GRIA1, CADM3, DNAH6, PIGZ, MLF2, SLC35F6, INPP5A, MEGF11,
TBC1D20, MMP24, CHRND, PRAF2, ATXN7L3B, SLC6A1, TSPAN7, GFRA2, TUBB2B, ZNF142, OR2A1, HPCAL4, BBS1, PRSS38, ZFTA, ZNF486, C3orf18, BTBD3, ARHGEF2, DCHS2, CADPS2, CNR2, SS18L1, TRPM6, TRIL,
WIPF2, UNC5B, PIP4K2C, SYBU, ZIC5, NSG1, GLYATL2, ACTL6B, ZNF296, C11orf68, MRAS, SPRED2, UBE2L3, CBFA2T2, SOCS5, RERE, NDST2, KNDC1, LOC399491, XYLT1, PIP4K2B, RPRD2, RNF146, L1CAM, ITM2B,
COPS7A, NAPA, DOC2B, TTLL1, CDK16, NRIP3, BCL6, EXPH5, ALS2, OTX2, MREG, WSCD1, ZNF423, SEZ6L2, CLUHP3, REG1CP, TRIM62, NALF2, C1QTNF3, SCGN, CACNB3, SUCNR1, CNR1, SLC66A1, TTC9,
EPN2, SETD1B, GLS2, HS3ST1, GPR12, TRHDE, ATAT1, IVL, FAM234B, PKD1L3, LRRC8A, EXD2, ZMIZ1, CCDC85C, PITPNA, MAPKBP1, SEMA4G, TMEM74B, PER2, GBA2, KRTAP5-9, H2AC25, NDRG3, CBX2, SYNGR1,
RTL6, PTK2B, CACNB4, URGCP, FAM131A, TMEM63B, ASB12, SDHAF1, CPNE9, FXR2, HECTD4, ZBTB4, NRXN2, PISD, ZNF521, SMAD7, STUB1, GPR162, CPT1C, ADCY1, CFL1, IGSF11, ALX3, CA11, SLC13A3,
FAM50B, TBC1D16, POU3F1, ATP1A1, WASF3, TSPYL1, PARP2, TRPM3, L3MBTL2, SLC36A1, FSTL4, PAGR1, C6orf15, ILRUN, RTN1, NTM, GFOD1, FAM131C, SFXN3, TNS3, GORASP1, ZKSCAN3, CUX1, MAX, CRYM,
PTCHD1, POLDIP3, TACR2, AP2A2, BDKRB2, EHD3, TRIM9, MTSS1, PDZD4, ONECUT2, IP6K1, CHN2, SLC6A4, ZC3H4, ANKH, NOS1AP, APBA1, DAO, GRIN2C, PAX6, CALB2, PGBD5, GDF10, FICD, DACT1,
RAB33A, CNNM4, DNM3, INSM1, DAGLA, LPCAT4, RUSC2, AQP7, DISP2, IL17RB, CRLF2, SLC22A17, NISCH, AP3S2, TRAK1, PLEKHG6, CSRNP2, NCS1, UNC5D, MAP1LC3A, R3HDM2, BICD1, CNTNAP1, KCNN2, CREBBP,
L3MBTL3, CPLX2, SLC13A2, COL4A6, TTYH3, EPS15L1, SUSD6, ABLIM1, LDLRAD4, DUSP5, RALGPS1, ATP1A2, LY6G6C, VPS4A, VPS26B, CACTIN, CREB3, ZIC2, ARHGEF10L, UCK1, NR4A2, KAT7, MARCKS, SKI, COL13A1,
VPS39, HOXC11, TPM3, FGFR1, ZNF580, SHANK2, SKP1, HCN1, PPP2R5D, KCNE2, NIPAL2, RMDN3, EXOC7, ATG13, TRIM3, TNK1, NYNRIN, PRDM14, RPS6KL1, MSRA, BSPRY, SLC17A7, CMKLR1, ATP6V0C, HAP1,
GET3, TLNRD1, MTMR4, ARHGEF11, GRINA, NES, EIF1, MGAT3, FBXO41, OPRPN, MTUS1, GPHN, SUMO2, ST7, SEC31B, PEA15, ABCG4, CDH22, IGSF21, PKIB, ST18, BSN, ZFAT, BMPR1B, SLC35G2,
KCNJ16, NRIP2, PSG5, CAMSAP1, TEX261, PLCG1, RBM4B, EP400, FAM181A, SPRYD3, BTBD2, TAFA5, TMEM59L, ABHD6, NKAIN1, FGFR2, SLC25A22, BDH1, GNA11, PDE6G, FOXJ2, LARGE1, NRBP2, CASR, ARHGAP44,
DGKD, CCKBR, SLC10A1, CHST8, CHRNA3, NHLH1, ZNF174, PEAK1, POM121, RNF103, TRIM26, SV2A, RAB7B, SELENOW, NAV2, RUNDC3A, STXBP1, PLCH2, RAP1GAP2, CLIP3, RALGDS, KAT8, SLX4, OR2T10, PPP2R1A,
UBL7, RPS6KA4, RGR, HSPB2, C8orf33, BRSK2, DYNLRB1, TBC1D10B, FNDC4, PRKCZ, ADARB1, UBE2Z, SSBP3, ANK1, UST, DPYSL2, COLGALT2, KAT5, RUNX1T1, YWHAE, NECAP1, RPS28, ZNF273, PRUNE2, TTLL4,
FAM107A, APMAP, SUN1, CA7, CELSR3, PYGB, ATP5F1B, KDM2A, CRYGS, CRMP1, RIMS1, PFKM, FTO, PLXNA2, ERMAP, KIT, ADD1, ILDR2, MICAL3, GRAMD1B, GPSM1, TNPO2, CHRM5, CGNL1, ASTN2,
PDE6D, MPRIP, TBC1D9, CNTN1, AXIN1, YWHAQ, TTTY12, CCNG2, FAM222A, CARMIL1, EIPR1, MAGEH1, MASP1, DELE1, BPI, ETV5, FGF9, GNB5, TMCC2, NRXN3, TNFRSF25, TMEM35A, CBS, ELP4, PRSS3,
RELN, CS, KIF3C, YBX2, AGO1, GLYR1, TBC1D30, PRKACA, CATSPERZ, FBXL18, HIPK1, SMCP, SCD, SPTB, ANGPTL2, CROCCP3, SPTBN5, UBE2H, DIP2B, SRP68, ADAD1, ZNF576, S100B, THRA, MAP3K19,
BRSK1, RDH12, DEAF1, HSPA8, CTNNBIP1, AVPR1B, C1QTNF4, NDUFC2, ATP6AP1, OSBP2, LOC100506469, TUBB2A, LRRTM3, SPOCK1, CA14, SMG7, NDUFB4, SFXN5, SCARA3, BRF1, MAPK8IP2, TSPOAP1, PTPRR, SIRPA, LOXL3,
EEF2, MOGAT2, OR2AT4, CDK5R1, ZNF154, ZC3H6, RNFT2, BRD3, ABHD8, GDPD5, MLLT11, PC, CAPN10, WSB2, SMARCD1, OR4D1, NIPSNAP1, FUT1, RBBP9, FAM168A, TAF1, APLP2, KIF5A, GLUL, PGLYRP4,
CELF1, TRAPPC14, HOXA13, INKA2, FLRT1, ALDH6A1, COX4I1, SIGLEC5, CACNA2D2, CABYR, CHCHD2, FBXO21, ERV3-1, KLHL14, DCTN3, SPINK5, OR4X1, NOX1, HECTD3, SLC24A3, KCNQ2, TMEM222, PCDHGA3, ABCC2, FLJ22184,
MEIS1, AUTS2, CLASP1, RALYL, HECW1, PPP2CB, PPIP5K1, SH2D2A, FYN, METTL13, KRAS, BDNF, RGS7BP, FBXL14, POP1, WDR20, B3GNT1, PIP5K1B, DRD5, MAML1, PEG10, ZNF629, USH2A, SPOP, GAREM1,
SLC7A8, PKD1L1, APBA2, SLC6A17, SRL, CUEDC2, TMX2, GNG3, ANKRD34A, ITPKC, SETBP1, RAB26, FBXO44, KRT31, AP3B2, CLCN4, PPP1R13B, CTNND2, SLC4A4, GABARAPL2, CLSTN1, SLC2A8, RTL9, GOSR1, PGLYRP3,
ATP6V1F, NDST3, TMOD1, ZNF536, FBXW10B, DSCAM, SAP130, SMARCC2, RBFOX2, SLC22A5, DEFB129, DEDD, SLAMF7, WDFY3, RCVRN, SCN1B, GSE1, SLC29A3, ARF3, SV2B, PRB4, GJB3, SRXN1, CERK, GALNT17,
TRIO, ATP2A2, RGSL1, CBX6, ZNF641, SPATA2L, PUM1, CRY1, SLC26A10P, SPX, IGSF9, BICRAL, TMEM120B, SEMA3G, CHST2, SUSD4, RNF111, NOL9, ATP1B2, MAPRE3, LTA

Low expression (710):
ECD, OCEL1, RALA, ACAT1, RPS20, DARS1, GTPBP4, FOXM1, FAM174C, ITGB1, NRDC, BET1, KIF17, RPL26L1, PSMB1, TAX1BP1, TMEM87A, CNOT8, ADH5, SMARCA5, CCT6A, GALK1, XPA, PHF11, IFI35,
SNRPB2, MANBA, KRT13, GALNT1, VPS41, CCT8, GCKR, MRPS10, CAP1, METTL5, NFU1, HSP90B1, PWP1, SERPINC1, TARDBP, HEXB, TLK1, RAP2B, PPA2, AQP9, ITPRIP, ENY2, RPS12, MMUT, CDC123,
H4C4, PSMA4, RANBP2, VPS35, CCT5, CHAF1B, SEC63, PSMA6, SNF8, NXT2, DKC1, RPL4, GUCY2D, ZNF202, MESD, NOTCH2NLA, CNOT7, THADA, H4C13, SLC35A5, RPL36AL, AGFG1, PDCD6IP, LMX1B, OSBPL9,
TXNDC9, TNPO1, UBXN4, LEPROT, GOLGA5, CCT6B, LAMTOR3, VRK2, SLC35A1, DDX3X, SHBG, RUFY1, CPT2, TFRC, YBX3, RTRAF, PIGF, NUP133, BIRC3, PIBF1, MAP1LC3C, AMDHD2, GOLGA4, CYP11A1, EIF2S2,
TMED5, PHKB, ASCC3, ARPC5, MAN1B1, TDG, TNFRSF4, GTF2H5, ZNF217, SP140L, RPS27L, TRIP12, PRRG2, CEBPB, SMAD2, GAR1, NTN3, CETN2, LBR, STAG1, PCCA, KTN1, N4BP2L2, SAT1, RXYLT1,
DCAF6, CLIC1, COPS3, MUC4, HIC2, FAAP24, VRK1, DDX21, N4BP1, SLC75A1, RETN, REXO2, RPS25, DYNC2I1, ATR, RPL5, SERPINA6, HIKESHI, RPL41, TMEM134, BZW1, RTCA, DEPDC1, SEC11A, PRPF18,
VEGFB, CEP162, IARS2, PHF3, PKP1, USO1, SIX6, WAPL, RPS23, COPS5, GSPT1, ARL6IP4, SIL1, ELMO3, USP9X, ARID4A, MYL3, MRPL19, SF3B1, PRKCE, BIK, COQ10B, EZR, SNX29, SLC12A7,
HLA-DQB2, HSPA4, NIPBL, AMFR, MTIF2, F12, INTS1, WDR46, ASTE1, EIF3M, FAM76A, NDUFS6, PLA2G2A, TXNRD3, SCML1, TMEM123, COPB1, TTC28, CSE1L, GSTK1, NUP88, RPS7, ADAT1, MRPS22, PPP2R5C,
NDUFV2, H3C6, HSPD1, PRKD3, USP34, OGN, UBE2D3, TMSB10, SAV1, HSF2BP, IKZF3, C9orf78, ARFGEF1, CPSF6, DDT, WSB1, XRCC5, C2CD2, UBE2K, VIM, MIOS, EEF1A1, VPS37B, FDPS, TASP1,
SHLD2, MVK, CPA3, CEMIP2, STX8, ACTL6A, LAP3, PHF10, FAM162A, ZMYM2, CTR9, SPINK1, PTP4A2, RPL11, MAP4K3, ABCC4, ETF1, PSMD1, STAT6, ADK, AANAT, PRKDC, QPCTL, RPL14, RO60,
EEF1B2, DDI2, OTOR, TEX264, ZNF391, KPNB1, TIAL1, PPP1R12A, HSPA9, CAST, NSA2, SFMBT1, CETN3, MMD, MC2R, PTGER2, SMARCE1, AGFG2, MARCHF3, GLO1, WRN, POLR3C, TMED7, RAP1B, PHOX2B,
OR7C2, CFDP1, NUP155, PKD2L1, DHX15, RPL6, PRKCG, PGR, FKBP5, ZNF33B, RPL19, TMED10, H3-4, DECR1, ORC4, VEZT, TCEA1, UBE2J1, FASTKD2, PCDH7, DHX40, GCNT3, TNFRSF1A, C8G, POT1,
PSMC2, PCDHB1, MAPKAPK5, NEK7, SURF1, NUCB2, MRPS31, KDM3A, ECHDC1, WDR1, AGA, BUD31, YME1L1, TSNAX, ECPAS, SAR1A, LSM5, KATNA1, MED20, RPS19, HEXA, PRKCH, ALG5, FKBP6, ETFA,
TPR, LRRC1, WASHC5, RBBP7, TPBG, ARPC1B, CAT, GNL3, GALK2, PRPF40A, PSMC6, GEMIN4, SNX4, ZNF107, GABRP, GALNT3, MMADHC, PLAG1, ATAD2B, PSMC1, RPS24, NHLRC2, CRYZ, KDM5A, TAF1D,
TP53AIP1, SELENOF, MFN1, OLFML2B, MBNL1, RIPOR2, RGS2, ICE2, ADSL, PRKAA1, RNF24, USP16, AAGAB, ACTN4, PSMA5, ARFIP1, SHOC2, SUCO, HS2ST1, CSTF1, TESMIN, MTNR1B, APAF1, RPS26, AP1G1,
F8, NUP58, PPP2R3C, ARPC3, CSH2, UTP25, TAF11, RIOK3, CDK2, ATG3, GLE1, RPS6, IGHMBP2, NFYA, NGLY1, ADGRG2, DUSP9, POLR1F, VEGFD, SMARCC1, TRAM1, SCP2, KRTAP2-4, PHACTR2, SOX18,
SLC25A40, VENTX, TWSG1, BDH2, VARS1, KIF18A, MRPL3, IFNGR1, TNS4, PARP3, CENPC, LILRA1, CST8, HOXD11, FXR1, RRM1, CXCL3, SNTB2, CBX3, PLIN2, AFF1, CUTC, MMACHC, MTTP, SCFD1,
CPB2, GNG5, RFC2, ATP5F1E, FHL5, TEX30, IGF1, OGFOD2, BRME1, TP53TG5, SRP54, MRPL39, DDX5, UGDH, RPS3A, YAP1, KCNA4, EFHC2, SAP30L, TSGA10, LARP7, E2F3, GPATCH3, ARHGAP19, GTF2B,
GLI1, GMPPA, CDC23, SCYL3, TACR1, LILRA6, VRTN, FLAD1, PUM3, SRP72, ZNF443, TOX, ECI2, GCN1, NMI, EZH2, PEX16, CDK7, RRAS2, FBXO7, RNF14, CMAHP, HNF1A, CSDE1, DPH5,
FAS, CP, PPP1R13L, ITGA10, IL12B, RWDD1, DENND1B, METTL25B, HCG4B, CCN6, BUB1, CHRM3, BPHL, HAS2, GON4L, WDR11, CFAP46, TMEM186, QTRT2, RPL35A, HYAL2, CHSY1, ZNF266, NBN, CPD,
KIR2DS2, HLA-DOB, LINC02249, METTL9, ZBTB1, CAVIN2, CABP2, RBM34, TMEM185B, NR1H3, DLK2, ETFDH, RPL23, ZNF184, SEM1, PGCKA1, CFH, METTL4, SLC17A2, PRMT3, HDAC2, LLGL2, PAPPA, ADIPOQ, LRRFIP1,
PAWR, ZBBX, ATP5PB, ZW10, CEP350, CLEC4E, GYPB, H2AC8, COL5A2, DTWD1, NCOA4, DIMT1, CHIT1, SRP19, TTC27, CCN5, SAXO6, POU2F3, GTF2E1, BTRC, PLAGL2, DPP8, SLC38A6, ZMYND8, EIF3A,
TAF12, HIF1AN, PLK2, RPL21, BCAT1, CDK10, PSME2, LIMK2, CDKAL1, ZXDB, IFT25, RPL28, GPR132, IFNA8, HOXC6, KRT15, EHMT1, MINPP1, LRIF1, JADE3, RPL31, COG5, PALB2, SNHG20, NR1H4,
ZNF280D, GOLIM4, SLC25A32, CIB1, TOR3A, MTMR6, TXNDC17, SSR3, FOXF2, TICAM1, NPC2, TDRD7, RNASE4, PTPN3, DYRK1B, DPYD, SLC33A1, SMA4, WNT2B, PRDX3, KARS1, PAPOLA, PIK3R5, SLC5A3, GALC,
EXOSC8, BIRC2, CTPS2, AHCY, ELK4, HPS5, RRN3, ZNF136, MEP1A, GPN2, STRA6, CACFD1, HMGCS2, CD46, CTNNA1, MMP28, HNRNPA3P1, CES1P1, CTNS, ARFGEF2, NPHP4, TRMT2B, SNX2, BBS9, DDX11,
SREK1, MUC5B, ERGIC2, KRTAP9-9, MSH2, PTPN21, GYPE, RRAS, BCL11B, IL1RN, MAGEA4, TTTY15, AIDA, RAD54B, SETD6, ATF7IP, KDM6A, SCEL, ATG12, SLC45A2, SEL1L, PRG2, ACTC1, DNAJC10, ADRA2B,
SLC67A2, ANXA13, DDX46, OPN1SW, ADAMTS8, DLL3, SIRT1, NCR1, PIGC, DLD, HLA-DRB1, DAP3, OCLN, TSEN34, HDAC1, FNTA, SEC61B, MBL1P, LOX, GLT8D2, CENPA, NXF3, ANXA11, CAPN11, RPL17,
DCUN1D1, GPX5, CCNH, FZD6, TRD, LACTB2, WDR12, EPPIN, RFC5, RPS14P3, SNX7, RACGAP1, IL4, DDX10, ARSB, IMPA1, LOC730101, BRCA2, CNBP, ADAMTS6, PBK, ZNF516, MAN2A1, SHH, SIX5,
DNAJC15, ACKR3, ISG15, KDELR3, ZNF112, FABP1, RFPL3S, POLI, RCBTB2, NAA35

Gene set: Cerebellum
A large dorsally projecting part of the brain concerned especially with the coordination of muscles and the maintenance of bodily equilibrium, situated between the brain stem and the back of the cerebrum , and formed in humans of two lateral lobes and a median lobe. (BRENDA Tissue and Enzyme Source Ontology, BTO_0000232)
